# pattern specification involved in metanephros development

Organism: Bos taurus
Source: Gene Ontology annotations
Aspect: biological process
Evidence codes: IEA electronic annotation

Any developmental process that results in the creation of defined areas or spaces within the metanephros to which cells respond and eventually are instructed to differentiate.

Genes annotated directly (1):
- OSR1 (odd-skipped related transcription factor 1): involved in, IEA

Further genes annotated to more specific terms (2):
- IRX2 (iroquois homeobox 2)
- IRX1 (iroquois homeobox 1)

Identifier: GO:0072268
Synonyms: metanephros pattern specification
Parent terms: is a pattern specification process; part of metanephros development
Child terms with annotated genes: proximal/distal pattern formation involved in metanephric nephron development (2)
